# ESTRADIOL VALERATE

Organism: Homo sapiens
Source: Harmonizome dataset DGIdb Drug Targets 2026
Set type: drug
Association: protein-drug associations by data aggregation and curation
Measurement: association by data aggregation

A steroid ester that has formula C23H32O3. (Chemical Entities of Biological Interest Ontology, CHEBI_31561)

Genes (45):
TCL1A, MT-CO1, PZP, GPER1, HP, ESRRA, TAT, SLC36A1, PTPRC, PROS1, LIF, GAPDH, SLC2A1, CP, LEP, ESR2, PROC, CCN2, E2F1, PLAU, NOS2, ESR1, PTH1R, SERPINC1, TGFB1,
OXTR, SLC2A4, KCNMA1, NTRK1, NR3C1, NR1I2, RORC, RECQL, PPARG, KCNH2, CYP2C9, CYP2C19, VDR, CYP1A2, CYP2D6, IDH1, NFE2L2, CYP3A4, EHMT2, AR

Link: https://dgidb.org/results?searchType=drug&searchTerms=ESTRADIOL VALERATE
